Organism: Gallus gallus
Source: Gene Ontology annotations
Aspect: biological process
Evidence codes: IEA electronic annotation

Genes annotated directly (1):
- GCH1 (GTP cyclohydrolase 1): involved in, IEA

Further genes annotated to more specific terms (16):
DHFR FPGS MTHFD1 MTHFD1L MTHFD2 MTHFD2L MTHFR MTHFS PCBD1 PCBD2 PTS QDPR SHMT1 SLC46A1 SPR TYMS

GO term: pteridine-containing compound biosynthetic process
The chemical reactions and pathways resulting in the formation of any compound containing pteridine (pyrazino(2,3-dipyrimidine)), e.g. pteroic acid, xanthopterin and folic acid.
Identifier: GO:0042559
Synonyms: pteridine and derivative biosynthesis; pteridine and derivative biosynthetic process; pteridine-containing compound anabolism; pteridine-containing compound biosynthesis; pteridine-containing compound formation; pteridine-containing compound synthesis
Parent terms: is a biosynthetic process; is a pteridine-containing compound metabolic process
Child terms with annotated genes: tetrahydrobiopterin biosynthetic process (6); folic acid-containing compound biosynthetic process (12)
